Organism: Xenopus laevis
Source: Alliance of Genome Resources disease annotations
Evidence codes: IEA electronic annotation

Associated genes (2):
- gnas.S (GNAS complex locus S homeolog): implicated via orthology, IEA based on GNAS (Hsa)
- gnas.L (GNAS complex locus L homeolog): implicated via orthology, IEA based on GNAS (Hsa)

Disease: pseudopseudohypoparathyroidism
A pseudohypoparathyroidism characterized by a lack of resistance to parathyroid hormone or other hormones along with the constellation of clinical features referred to as Albright hereditary osteodystrophy and that has material basis in a mutation resulting in loss of function of the Gs-alpha isoform of the GNAS gene on the paternal allele. This results in expression of the Gs-alpha protein only from the maternal allele.
Identifier: DOID:4183
Synonyms: Albright Hereditary Osteodystrophy without Multiple Hormone Resistance; normocalcemic pseudohypoparathyroidism; PPHP; Pseudopseudo Hypoparathyroidism; pseudo pseudohypoparathyroidism
Parent terms: is a pseudohypoparathyroidism
